Organism: Homo sapiens
Source: Harmonizome dataset HMDB Metabolites of Enzymes
Set type: metabolite
Association: protein-metabolite associations by manual literature curation
Measurement: association by literature curation

Genes (77):
ABCB4, APOA5, ARFGAP1, ATP10A, ATP10B, ATP10D, ATP11A, ATP11B, ATP11C, ATP8A1, ATP8A2, ATP8B1, ATP8B2, ATP8B3, ATP8B4, ATP9A, BDH1, CEPT1, CHKA, CHPT1, CLC, LCAT, LPCAT1, LPCAT2, LPCAT3,
LRAT, LYPLA1, LYPLA2, MOGAT2, PCTP, PCYT1A, PCYT1B, PEBP1, PEBP4, PEMT, PITPNA, PITPNB, PITPNM1, PITPNM2, PITPNM3, PLA2G10, PLA2G12A, PLA2G12B, PLA2G15, PLA2G1B, PLA2G2A, PLA2G2C, PLA2G2D, PLA2G2E, PLA2G2F,
PLA2G3, PLA2G4A, PLA2G4B, PLA2G4C, PLA2G4D, PLA2G4E, PLA2G4F, PLA2G5, PLA2G6, PLB1, PLCD3, PLD1, PLD2, PLD3, PLD4, PLD6, PLSCR1, PLSCR2, PLSCR3, PLSCR4, PLSCR5, PLTP, PNPLA6, PTDSS1, SCGB1A1,
SGMS1, SGMS2

Gene set: PC(20:1(11Z)/14:0)
Link: http://www.hmdb.ca/metabolites/HMDB08295
